# Biomarkers

Organism: Homo sapiens
Source: Enrichr library PhenGenI Association 2021
Set type: genes mapped to variants associated with a trait
Resource: https://www.ncbi.nlm.nih.gov/gap/phegeni

Genes (39):
WDR72, RGS14, GNAS, MECOM, SCAF8, GRIK2, AFG2B, UMOD, PKD2, LPP-AS2, SLC2A9, PDILT, BCL6, RPS4XP9, LOC101928338, RPL21P41, DYNLRB2, NRXN2, DCDC1, UNCX, ASCC3, SHROOM3, TMEM174, MPPED2, MICALL2,
KBTBD8, SLC14A2, TFAP2B, GBA1LP, PAX8, RSPO3, HCG26, HECTD4, MAF, BCAS3, LINC02692, RPL31P29, ALDH2, TMEM171
